Gene set: Shigellosis
Species: Homo sapiens
Database: Enrichr library Jensen DISEASES
Set type: genes associated with a disease
Resource: http://diseases.jensenlab.org/

Genes (15):
- CASP1 (caspase 1)
- CD248 (CD248 molecule)
- CD79A (CD79a molecule)
- EPYC (epiphycan)
- ESPL1 (extra spindle pole bodies like 1, separase)
- HIF3A (hypoxia inducible factor 3 subunit alpha)
- IL1B (interleukin 1 beta)
- MXI1 (MAX interactor 1, dimerization protein)
- QTRT1 (queuine tRNA-ribosyltransferase catalytic subunit 1)
- SETD1A (SET domain containing 1A, histone lysine methyltransferase)
- SUMF2 (sulfatase modifying factor 2)
- TIMMDC1 (translocase of inner mitochondrial membrane domain containing 1)
- VCL (vinculin)
- VIPR1 (vasoactive intestinal peptide receptor 1)
- WASL (WASP like actin nucleation promoting factor)
